Organism: Homo sapiens
Source: miEAA, NPInter mature

microRNAs (18):
hsa-miR-1182, hsa-miR-125a-3p, hsa-miR-125b-1-3p, hsa-miR-1324, hsa-miR-1913, hsa-miR-221-3p, hsa-miR-2278, hsa-miR-3164, hsa-miR-324-3p, hsa-miR-331-3p, hsa-miR-4251, hsa-miR-4319, hsa-miR-4324, hsa-miR-452-3p, hsa-miR-513c-5p, hsa-miR-514b-3p, hsa-miR-542-3p, hsa-miR-589-3p

microRNA set: TMEM101
